Organism: Homo sapiens
Source: Enrichr library DisGeNET
Set type: genes associated with a disease
Resource: https://www.disgenet.org

Genes (49):
ACP3, ARL11, ATM, BCL2, BIK, BTK, CCL13, CCND1, CCR8, CD19, CD22, CD34, CD40LG, CD5, CLEC4D, DLEU1, DNAI4, ETS2, FH, IBTK, IGH, IGHG1, IGHV3-21, IGHV3-69-1, IGHV3OR16-7,
IKZF3, ITGAX, KIT, KMT2A, KRT20, LOC102723407, LTB, MIR155, MME, MS4A1, MUM1, NOTCH1, NT5E, P2RX7, POT1, RAD51, RAD51AP1, RPS15, SELL, SLC28A1, SLC35B2, SLC3A2, TP53, TRAF2

Set: Small Lymphocytic Lymphoma
